IL23R -> STAT3/NF-kB Signaling
Homo sapiens, Enrichr library Elsevier Pathway Collection

Set type: genes taking part in a curated pathway
Resource: http://www.transgene.ru/disease-pathways/

Genes (12):
- AKT1 (AKT serine/threonine kinase 1)
- IL12A (interleukin 12A)
- IL12B (interleukin 12B)
- IL12RB1 (interleukin 12 receptor subunit beta 1)
- IL12RB2 (interleukin 12 receptor subunit beta 2)
- IL23A (interleukin 23 subunit alpha)
- IL23R (interleukin 23 receptor)
- JAK1 (Janus kinase 1)
- JAK2 (Janus kinase 2)
- NFKBIA (NFKB inhibitor alpha)
- PDPK1 (3-phosphoinositide dependent protein kinase 1)
- STAT3 (signal transducer and activator of transcription 3)
